GOBP_POSITIVE_REGULATION_OF_HIPPO_SIGNALING
Mus musculus, MSigDB 2026.2.Mm, GO biological process

positive regulation of hippo signaling

Exact source: GO:0035332

Members (24):
Aars1, Arrdc3, Coro7, Dlg5, Frmd6, Iqschfp, Kpna4, Kpnb1, Lats1, Lats2, Map4k4, Prpf4b, Ptpn14, Ptpn21, Sav1, Schip1, Sfn, Sox11, Stk3, Stk4, Tial1, Wwc1, Ywhab, Ywhae
